Organism: Rattus norvegicus
Source: miEAA, GO Annotations indirect mature

microRNAs (13):
rno-miR-221-3p, rno-miR-29a-3p, rno-miR-145-5p, rno-miR-192-5p, rno-miR-429, rno-miR-215, rno-miR-222-3p, rno-miR-9a-5p, rno-miR-200c-3p, rno-miR-200a-3p, rno-miR-200b-3p, rno-miR-146a-5p, rno-miR-141-3p

microRNA set: positive regulation of transforming growth factor beta receptor signaling pathway (GO:0030511)
